Necroptosis suppressors, FerrDb: gene and evidence
Organism: Homo sapiens
Each line gives the evidence, then the gene.

GOBP: negative regulation of necroptotic process [URS00001230A0_9606 inhibits Necroptosis; go] -> URS00001230A0_9606
GOBP: negative regulation of necroptotic process [URS0000485CBB_9606 inhibits Necroptosis; go] -> URS0000485CBB_9606
GOBP: negative regulation of necroptotic process [URS00002C11C3_9606 inhibits Necroptosis; go] -> URS00002C11C3_9606
GOBP: negative regulation of necroptotic process [URS00001935FA_9606 inhibits Necroptosis; go] -> URS00001935FA_9606
GOBP: negative regulation of necroptotic process [YBX3 inhibits Necroptosis; go] -> YBX3
GOBP: negative regulation of necroptotic process [FZD9 inhibits Necroptosis; go] -> FZD9
GOBP: negative regulation of necroptotic process [RBCK1 inhibits Necroptosis; go] -> RBCK1
GOBP: negative regulation of necroptotic process [RIPK1 inhibits Necroptosis; go] -> RIPK1
GOBP: negative regulation of necroptotic process [ARHGEF2 inhibits Necroptosis; go] -> ARHGEF2
GOBP: negative regulation of necroptotic process [CAV1 inhibits Necroptosis; go] -> CAV1
GOBP: negative regulation of necroptotic process [ADPRS inhibits Necroptosis; go] -> ADPRS
GOBP: negative regulation of necroptotic process [FADD inhibits Necroptosis; go] -> FADD
GOBP: negative regulation of necroptotic process [BIRC2 inhibits Necroptosis; go] -> BIRC2
GOBP: negative regulation of necroptotic process [BIRC3 inhibits Necroptosis; go] -> BIRC3
GOBP: negative regulation of necroptotic process [SLC25A4 inhibits Necroptosis; go] -> SLC25A4
GOBP: negative regulation of necroptotic process [MUTYH inhibits Necroptosis; go] -> MUTYH
GOBP: negative regulation of necroptotic process [BOK inhibits Necroptosis; go] -> BOK
GOBP: negative regulation of necroptotic process [CASP8 inhibits Necroptosis; go] -> CASP8
GOBP: negative regulation of necroptotic process [PELI1 inhibits Necroptosis; go] -> PELI1
GOBP: negative regulation of necroptotic process [RNF31 inhibits Necroptosis; go] -> RNF31
GOBP: negative regulation of necroptotic process [URS0000096022_9606 inhibits Necroptosis; go] -> URS0000096022_9606
GOBP: negative regulation of necroptotic process [URS0000338542_9606 inhibits Necroptosis; go] -> URS0000338542_9606
GOBP: negative regulation of necroptotic process [URS0000170CF4_9606 inhibits Necroptosis; go] -> URS0000170CF4_9606
GOBP: negative regulation of necroptotic process [casp2_human-1 inhibits Necroptosis; go] -> casp2_human-1
